# Epidermal cells, Epidermis

Organism: Homo sapiens
Source: singleCellBase
Tissue: Epidermis

Markers, PMID 32553276 (3):
- CXCL14 (C-X-C motif chemokine ligand 14)
- KRT14 (keratin 14)
- KRT15 (keratin 15)

Subtypes: Basal keratinocytes
Papers: Excessive Polyamine Generation in Keratinocytes Promotes Self-RNA Sensing by Dendritic Cells in Psoriasis
